Organism: Mus musculus
Source: miEAA, miRWalk GO mature

microRNAs (6):
- mmu-miR-124-3p
- mmu-miR-133a-3p
- mmu-miR-1a-3p
- mmu-miR-223-3p
- mmu-miR-26a-5p
- mmu-miR-362-5p

microRNA set: GO0070830 tight junction assembly
